Organism: Mus musculus
Source: MSigDB 2026.2.Mm, Mammalian Phenotype Ontology

Members (86):
- Adamts6 (ADAM metallopeptidase with thrombospondin type 1 motif 6)
- Anks6 (ankyrin repeat and sterile alpha motif domain containing 6)
- Ap2b1 (adaptor-related protein complex 2, beta 1 subunit)
- Arl6 (ADP-ribosylation factor-like 6)
- Bcas3 (BCAS3 microtubule associated cell migration factor)
- Bicc1 (BicC family RNA binding protein 1)
- Bmp4 (bone morphogenetic protein 4)
- Bmpr2 (bone morphogenetic protein receptor type 2)
- Brd2 (bromodomain containing 2)
- Cc2d2a (coiled-coil and C2 domain containing 2A)
- Ccdc39 (coiled-coil domain containing 39)
- Ccn1 (cellular communication network factor 1)
- Cep290 (centrosomal protein 290)
- Cers1 (ceramide synthase 1)
- Cfc1 (cryptic, EGF-CFC family member 1)
- Ciroz (ciliated left-right organizer protein containing ZP-N domains)
- Cplane1 (ciliogenesis and planar polarity effector 1)
- Cplane2 (ciliogenesis and planar polarity effector 2)
- Cybb (cytochrome b-245, beta polypeptide)
- Dnaaf4 (dynein axonemal assembly factor 4)
- Dnah11 (dynein, axonemal, heavy chain 11)
- Dnah5 (dynein, axonemal, heavy chain 5)
- Dnai1 (dynein axonemal intermediate chain 1)
- Dock1 (dedicator of cytokinesis 1)
- Dync2h1 (dynein cytoplasmic 2 heavy chain 1)
- Ep300 (E1A binding protein p300)
- Epha3 (Eph receptor A3)
- Evl (Ena-vasodilator stimulated phosphoprotein)
- Fgf15 (fibroblast growth factor 15)
- Foxj1 (forkhead box J1)
- Fuz (fuzzy planar cell polarity protein)
- Gata4 (GATA binding protein 4)
- Gpc3 (glypican 3)
- Ift140 (intraflagellar transport 140)
- Ift172 (intraflagellar transport 172)
- Ift25 (intraflagellar transport 25)
- Ift74 (intraflagellar transport 74)
- Kat6a (K(lysine) acetyltransferase 6A)
- Kctd15 (potassium channel tetramerisation domain containing 15)
- Kif7 (kinesin family member 7)
- Lama5 (laminin, alpha 5)
- Lefty1 (left right determination factor 1)
- Lefty2 (left-right determination factor 2)
- Lrp1 (low density lipoprotein receptor-related protein 1)
- Mapk7 (mitogen-activated protein kinase 7)
- Megf8 (multiple EGF-like-domains 8)
- Mks1 (MKS transition zone complex subunit 1)
- Mmp21 (matrix metallopeptidase 21)
- Mosmo (modulator of smoothened)
- Myh10 (myosin, heavy polypeptide 10, non-muscle)
- Nat8f5 (N-acetyltransferase 8 (GCN5-related) family member 5)
- Ndst1 (N-deacetylase/N-sulfotransferase (heparan glucosaminyl) 1)
- Nek8 (NIMA (never in mitosis gene a)-related expressed kinase 8)
- Nkx2-5 (NK2 homeobox 5)
- Nr1d2 (nuclear receptor subfamily 1, group D, member 2)
- Nxn (nucleoredoxin)
- Pcnt (pericentrin (kendrin))
- Pcsk5 (proprotein convertase subtilisin/kexin type 5)
- Pdgfrb (platelet derived growth factor receptor, beta polypeptide)
- Pds5a (PDS5 cohesin associated factor A)
- Pds5b (PDS5 cohesin associated factor B)
- Pdzk1 (PDZ domain containing 1)
- Pepd (peptidase D)
- Pitx2 (paired-like homeodomain transcription factor 2)
- Pkd2 (polycystin 2, transient receptor potential cation channel)
- Plxnd1 (plexin D1)
- Prdm1 (PR domain containing 1, with ZNF domain)
- Psme4 (proteasome (prosome, macropain) activator subunit 4)
- Ptpn11 (protein tyrosine phosphatase, non-receptor type 11)
- Qsox1 (quiescin Q6 sulfhydryl oxidase 1)
- Robo1 (roundabout guidance receptor 1)
- Rxra (retinoid X receptor alpha)
- Smarca4 (SWI/SNF related, matrix associated, actin dependent regulator of chromatin, subfamily a, member 4)
- Smg9 (SMG9 nonsense mediated mRNA decay factor)
- Snx17 (sorting nexin 17)
- Srsf10 (serine and arginine-rich splicing factor 10)
- Ssr2 (signal sequence receptor, beta)
- Tbc1d32 (TBC1 domain family, member 32)
- Tgfb2 (transforming growth factor, beta 2)
- Tll1 (tolloid-like)
- Tmem67 (transmembrane protein 67)
- Trappc10 (trafficking protein particle complex 10)
- Wdpcp (WD repeat containing planar cell polarity effector)
- Wnt5a (WNT family member 5A)
- Zbtb14 (zinc finger and BTB domain containing 14)
- Zfpm2 (zinc finger protein, multitype 2)

Gene list: MP_ABNORMAL_ATRIOVENTRICULAR_SEPTUM_MORPHOLOGY
any structural anomaly of the wall of the heart that separates the right atrium and left ventricle; and is located just above the septal cusp of the tricuspid valve
Exact source: MP:0010592
